PMC11462941-CAS-115-2947-s001.pdf-171-JDP2_JDP2
Homo sapiens, Harmonizome dataset Rummagene Transcription Factor Associations 2026

Study: PMC11462941
Set type: transcription factor
Association: gene-transcription factor associations from automated text-mining of biomedical literature
Measurement: association by text-mining

Genes (42):
ABCE1 ABT1 AMN1 AMZ2 B3GNT9 C5orf63 CASD1 CCT6B ERFE ESYT3 FANCL GABARAP GOLPH3L H6PD IMPG2 LRGUK MED30 MKS1 MRGBP MTMR7 MTRF1L NEMP2 NKAIN3 NUSAP1 OCIAD1
PPIE PRPF40B PRR14 PTPRD RFX1 RHNO1 SEMA4A SPATA25 SYTL1 TMEM79 TOM1L1 TSR3 ULK4 VDAC2 WBP11 ZNF677 ZNF691
